familial isolated trichomegaly
Homo sapiens, Rat Genome Database disease ontology annotations

An eyelid disease characterized by prolonged anagen phase of the eyelash hairs resulting in extremely long eyelashes that has material basis in homozygous or compound heterozygous mutation in the FGF5 gene on chromosome 4q21.21.

Identifier: DOID:0111566
Synonyms: FGF5-RELATED CONDITION; long eyelashes; TCMGLY; trichomegaly
Parent terms: is a autosomal recessive disease; is a hair disease; is a eyelid disease
Evidence codes: IAGP association of genotype and phenotype

Genes annotated directly (47):
- ACTB (actin beta): IAGP from ClinVar; IAGP from ClinVar PMID:25741868
- ACTL6A (actin like 6A): IAGP from ClinVar PMID:25741868
- AMER1 (APC membrane recruitment protein 1): IAGP from ClinVar PMID:25741868
- ANKRD11 (ankyrin repeat domain 11): IAGP from ClinVar PMID:25741868
- ARID1A (AT-rich interaction domain 1A): IAGP from ClinVar PMID:25741868
- ARID1B (AT-rich interaction domain 1B): IAGP from ClinVar PMID:22426309; IAGP from ClinVar PMID:24674232
- ATRX (ATRX chromatin remodeler): IAGP from ClinVar PMID:28492532
- BMP4 (bone morphogenetic protein 4): IAGP from ClinVar PMID:19249007
- CLCN5 (Cl-/H+ antiporter 5): IAGP from ClinVar PMID:15895257
- CLTC (clathrin heavy chain): IAGP from ClinVar PMID:19344873; IAGP from ClinVar PMID:25741868
- COL1A2 (collagen type I alpha 2 chain): IAGP from ClinVar PMID:28492532
- CPLANE1 (ciliogenesis and planar polarity effector complex subunit 1): IAGP from ClinVar PMID:25741868
- CREBBP (CREB binding lysine acetyltransferase): IAGP from ClinVar PMID:25741868
- CUL4B (cullin 4B): IAGP from ClinVar; IAGP from ClinVar PMID:10978355
- DEAF1 (DEAF1 transcription factor): IAGP from ClinVar; IAGP from ClinVar PMID:25741868
- DYRK1A (dual specificity tyrosine phosphorylation regulated kinase 1A): IAGP from ClinVar PMID:25944381
- EP300 (EP300 lysine acetyltransferase): IAGP from ClinVar PMID:25741868
- EXT1 (exostosin glycosyltransferase 1): IAGP from ClinVar PMID:25741868
- FGD1 (FYVE, RhoGEF and PH domain containing 1): IAGP from ClinVar PMID:19261807
- FGF5 (fibroblast growth factor 5): IAGP from ClinVar; IAGP from OMIM; IAGP from ClinVar PMID:25741868; 1 more
- FOXG1 (forkhead box G1): IAGP from ClinVar PMID:25741868
- FRRS1L (ferric chelate reductase 1 like): IAGP from ClinVar PMID:23056405
- GHSR (growth hormone secretagogue receptor): IAGP from ClinVar PMID:14715843
- GRIN2A (glutamate ionotropic receptor NMDA type subunit 2A): IAGP from ClinVar PMID:25741868
- HDAC2 (histone deacetylase 2): IAGP from ClinVar PMID:11302704
- HNRNPK (heterogeneous nuclear ribonucleoprotein K): IAGP from ClinVar PMID:25741868
- IRF2BPL (interferon regulatory factor 2 binding protein like): IAGP from ClinVar PMID:25741868
- KAT6A (lysine acetyltransferase 6A): IAGP from ClinVar PMID:25741868
- KCNQ5 (potassium voltage-gated channel subfamily Q member 5): IAGP from ClinVar PMID:25741868
- KLHL7 (kelch like family member 7): IAGP from ClinVar PMID:25741868
- KMT2A (lysine methyltransferase 2A): IAGP from ClinVar; IAGP from ClinVar PMID:22795537; IAGP from ClinVar PMID:25741868
- KMT2D (lysine methyltransferase 2D): IAGP from ClinVar; IAGP from ClinVar PMID:21280141; IAGP from ClinVar PMID:25741868
- MAGEL2 (MAGE family member L2): IAGP from ClinVar PMID:25473036
- MRTFB (myocardin related transcription factor B): IAGP from ClinVar PMID:37013900
- NGLY1 (N-glycanase 1): IAGP from ClinVar PMID:16199547
- NIPBL (NIPBL cohesin loading factor): IAGP from ClinVar PMID:15318302
- POLR3A (RNA polymerase III subunit A): IAGP from ClinVar PMID:25741868
- QARS1 (glutaminyl-tRNA synthetase 1): IAGP from ClinVar PMID:25741868
- RAD21 (RAD21 cohesin complex component): IAGP from ClinVar PMID:25741868
- RBBP5 (RB binding protein 5, histone lysine methyltransferase complex subunit): IAGP from ClinVar PMID:25741868
- RNASEH2A (ribonuclease H2 subunit A): IAGP from ClinVar PMID:21454563; IAGP from ClinVar PMID:25741868
- SACS (sacsin molecular chaperone): IAGP from ClinVar PMID:18465152
- SET (SET nuclear proto-oncogene): IAGP from ClinVar PMID:25741868
- SETD5 (SET domain containing 5): IAGP from ClinVar PMID:25741868
- TPP2 (tripeptidyl peptidase 2): IAGP from ClinVar; IAGP from OMIM; IAGP from ClinVar PMID:25741868; 1 more
- TRIO (trio Rho guanine nucleotide exchange factor): IAGP from ClinVar PMID:25741868
- TSC2 (TSC complex subunit 2): IAGP from ClinVar PMID:18792920

Genes annotated directly: IAGP from ClinVar (6):
AFF2, ASXL3, FRMPD4, RAC1, RORB, SMARCA2
